# ZNF181 (zinc finger protein 181)

Organism: Homo sapiens
Source: ChEA3 tissue library, muscle
Content: genes co-expressed with the factor in samples of this tissue

Co-expressed genes (300):
GIN1, SYNJ2BP, CRBN, ZNF25, FBXO3, TCAIM, QRSL1, ZNF41, ZNF252P, OMA1, MIA2, LYRM7, CCDC43, ZNF658, EPM2A, CUL5, LRRC39, STAU2, EXOC6, PPM1A, NAA30, PCMTD1, ZFP3, PKIA, BKGD,
MAPDA, NDUFS1, THAP9, AKAP19, MRPS30, RRAGD, TMLHE, SOS2, PDIK1L, ETFDH, OXR1, APPL1, CBR4, DPP8, NT5C3A, FAM185A, ETFBKMT, ZYG11B, ACAT1, PPP2R3A, KAT2B, CFL2, ZBTB44, MPP7, COQ7,
TAPT1, SAR1B, CLPX, MRPL35, FSD2, KIAA0408, DDX59, PPP1R3A, LMOD2, NDUFB5, HSDL2, CIPC, UTP11, MTRF1, PCBD2, NDUFAF6, LRRC2, ENPP4, RPP14, ASB11, KPNA4, GPD1L, CDC37L1, FYTTD1, ASB14,
PDHX, NKIRAS1, ISCA1, KLHL31, RCHY1, GUF1, MYOT, SGCG, ANO5, KLHDC1, FBXO40, SLC9A2, SIRT5, TXNL1, USP38, GFM1, CCSER2, DIS3L, AGL, RNF144B, DBT, DTWD2, FAN1, PPP6C, CADM2,
CPEB3, USP25, BTBD1, HELQ, NNT, NIPSNAP2, PHTF2, LIAS, NXPE3, NDUFAF5, PTPN4, NEDD1, ZNF33A, SCRN3, TDRD3, ZNF438, VWA8, CAPZA2, RMDN1, ZNF658B, TMEM38B, TARS3, BOLL, FASTKD2, NDUFA9,
MTMR10, TRDN, TRMT13, FBXO34, KLHL8, TXLNB, PPP1R3C, SUCLA2, XK, POLB, CNBP, REV1, ANKRD46, NR1D2, UBR3, SLC25A12, CLASP2, ITGB6, CAB39, HSF2, KPNA3, OXNAD1, SLC49A4, TRMT1L, PPARA,
DNAJC27, NDUFA5, LMOD3, AKTIP, IDE, SESN1, PTGR2, USP15, PAIP2B, USP13, OSBPL11, TTC33, ASB8, UFSP2, WWP1, UBE3A, RMND5A, SIX4, ACADSB, FBXL17, ANKRD40, C1orf21, MIMS1, HBS1L, CHCHD3,
PRKCQ, AC013461.1, YIPF7, PYGO1, KBTBD12, SLC25A4, KLHL27, PLCL1, PTCD2, KRR1, AUH, FUNDC2, LGALSL, ACBD5, SLCO5A1, WI2-1896O14.1, MPC2, ZNF680, CLCN4, TRIM69, DENND1B, VDAC3, ARMC8, RNF146, NAA50,
NRG4, CASQ1, TMEM170B, ZFYVE9, CUL2, SMCO1, DTNA, PTCD3, NEU3, AQP4, SFMBT1, PRKG1, RPS6KA3, COA8, HIBCH, GHR, GCFC2, RABEP1, CDKAL1, PTPN3, TBX15, COX15, GKAP1, PPP3CC, MYOZ1,
FAM47E-STBD1, ACYP2, CCDC91, MYBPC1, TATDN3, FBXO45, NUDT12, HJV, CLIC5, SETD3, RP11-80H18.3, RWDD2B, RNF34, CUL4A, FXR1, LDAF1, TOMM70, DCAF6, PPM1B, ARHGEF6, SLC25A46, FAF1, USO1, PLCL2, PRKAA2,
OSGEPL1, UBE2G1, UQCRC2, SLC25A30, KIAA0232, COPS5, MTUS1, RCOR3, UQCRB, LSMEM1, AMD1P3, NIPSNAP3B, MYL1, ASB4, WBP4, TPM3, ANAPC16, NDUFAF7, CUTC, PLA2G12A, ACADM, IBTK, FAABTP, PHKA1, COX10,
MRS2, PRKAB2, ART3, NTPCR, EBAG9, NR3C2, FGGY, ENSA, COPS4, SLC7A2, NGLY1, RP11-345K20.2, CACNA2D3, SDHD, CA3, MSS51, POPDC3, FHL1, KIF1B, UBE2D1, PHKB, CUL3, DUSP28, THRB, CNOT4
